# geroderma osteodysplasticum

Organism: Danio rerio
Source: Alliance of Genome Resources disease annotations
Evidence codes: IEA electronic annotation

A syndrome characterized by lax and wrinkled skin, progeroid features, hip dislocation, joint laxity, severe short stature/dwarfism, severe osteoporosis, vertebral abnormalities and spontaneous fractures, and developmental delay and mild intellectual deficit that has material basis in homozygous or compound heterozygous mutation in GORAB on 1q24.2.

Associated genes (1):
- gorab (golgin, RAB6 interacting): implicated via orthology, IEA based on GORAB (Hsa)

Identifier: DOID:0111266
Synonyms: geroderma osteodysplastica; geroderma osteodysplastica hereditaria; gerodermia osteodysplastica; GO; GORAB-RELATED CONDITION; Walt Disney dwarfism
Parent terms: is a autosomal recessive disease; is a bone disease; is a syndrome; is a Genetic Skin Diseases; is a Dwarfism
